Organism: Drosophila melanogaster
Source: Gene Ontology annotations
Aspect: biological process
Evidence codes: IGI genetic interaction; IMP mutant phenotype

Genes annotated directly (12):
- pasha (partner of drosha): involved in, IMP PMID:22445511
- slmb (supernumerary limbs): involved in, IMP PMID:15857915
- nsl1 (non-specific lethal 1): involved in, IGI with nanos PMID:20095054
- Pdcd4 (Programmed cell death 4): involved in, IMP PMID:22252300
- cuff (cutoff): involved in, IMP PMID:17363252
- AGO1 (Argonaute-1): involved in, IMP PMID:22445511
- otu (ovarian tumor): involved in, IMP PMID:11287191
- alpha-Spec (alpha Spectrin): involved in, IMP PMID:9012516
- Dcr-1 (Dicer-1): involved in, IMP PMID:22445511
- bam (bag of marbles): involved in, IMP PMID:16280348
- drosha (drosha): involved in, IMP PMID:22445511
- Inx2 (Innexin 2): involved in, IMP PMID:22001874

Further genes annotated to more specific terms (13):
Myt1, CSN5, CSN1b, mTor, Sxl, CSN3, Lis-1, CSN7, Iml1, NHP2, Cdk1, alien, mei-P26

GO term: germarium-derived female germ-line cyst formation
Formation, in a germarium, of a group of interconnected cells derived from a single female gonial founder cell (a cystoblast). The germarium is the most anterior portion of an insect ovariole. An example of this process is found in Drosophila melanogaster.
Identifier: GO:0030727
Synonyms: germarium-derived female germline cyst formation
Parent terms: is a female germ-line cyst formation; part of germarium-derived egg chamber formation
Child terms with annotated genes: germarium-derived cystoblast division (14)
